GO term: ribonucleoside monophosphate biosynthetic process
Species: Xenopus laevis
Database: Gene Ontology annotations
Description: The chemical reactions and pathways resulting in the formation of a ribonucleoside monophosphate, a compound consisting of a nucleobase linked to a ribose sugar esterified with phosphate on the sugar.
Identifier: GO:0009156
Synonyms: ribonucleoside monophosphate anabolism; ribonucleoside monophosphate biosynthesis; ribonucleoside monophosphate formation; ribonucleoside monophosphate synthesis
Parent terms: is a nucleoside monophosphate biosynthetic process
Child terms with annotated genes: purine ribonucleoside monophosphate biosynthetic process (27); pyrimidine ribonucleoside monophosphate biosynthetic process (11); FMN biosynthetic process (2)
Aspect: biological process
Evidence codes: IEA electronic annotation

Genes annotated directly (3):
- prps1.L (phosphoribosyl pyrophosphate synthetase 1 L homeolog): acts upstream of or within, IEA
- prps2.L (phosphoribosyl pyrophosphate synthetase 2 L homeolog): acts upstream of or within, IEA
- prps2.S (phosphoribosyl pyrophosphate synthetase 2 S homeolog): acts upstream of or within, IEA

Further genes annotated to more specific terms (40):
pfas.S, gart.L, adss2.L, ampd3.S, paics.2.L, adsl.L, ampd1.S, atic.L, uckl1.L, cad.L, dhodh.L, adk.S, impdh1.L, impdh2.L, atic.S, umps.L, gmps.L, ppat.L, impdh2.S, upp2.S, upp2.L, uckl1b.S, rfk.S, ada.S, rfk.L,
hprt1.S, paics.S, paics.L, aprt.L, hprt1.L, upp1.L, uck2.L, ampd2.S, adss1.L, uck1.S, adss1.S, gmps.S, uck2.S, ppat.S, ampd1.L
